Phenotype: resistance to chemicals: decreased (methotrexate)
Species: Candida albicans SC5314
Database: Candida Genome Database phenotype annotations
Parent terms: is a resistance to chemicals: decreased

Genes whose perturbation gives this phenotype (2):
- ADE8 (phosphoribosylglycinamide formyltransferase): null, homozygous diploid, classical genetics PMID:20082641
- MDR1 (Mdr1p): null, homozygous diploid, classical genetics PMID:7726508
